congenital disorder of glycosylation Ig
Rattus norvegicus, Rat Genome Database disease ontology annotations

A congenital disorder of glycosylation I that is characterized by facial dysmorphism (prominent forehead, large ears, thin upper lip), generalized hypotonia, feeding difficulties, moderate to severe developmental delay, progressive microcephaly, frequent upper respiratory tract infections due to impaired immunity with decreased immunoglobulin levels, and decreased coagulation factors and has material basis in homozygous or compound heterozygous mutation in the gene encoding dolichyl-P-mannose:Man-7-GlcNAc-2-PP-dolichyl-alpha-6-mannosyltransferase on chromosome 22q13.

Identifier: DOID:0080559
Synonyms: ALG12-congenital disorder of glycosylation; ALG12-RELATED DISORDER; CDG1G; CDG Ig; CDGIg; congenital disorder of glycosylation 1g
Parent terms: is a congenital disorder of glycosylation type I; is a autosomal recessive disease
Evidence codes: ISO sequence orthology

Genes annotated directly (2):
- Alg12 (ALG12, alpha-1,6-mannosyltransferase): ISO from CTD; ISO from OMIM; ISO from ClinVar PMID:11983712
- Ap4e1 (adaptor related protein complex 4 subunit epsilon 1): ISO from ClinVar PMID:25741868
